# NISCH

Organism: Homo sapiens
Source: Harmonizome dataset Pathway Commons Protein-Protein Interactions
Set type: interacting protein
Association: protein-protein associations from low-throughput or high-throughput protein-protein interaction data
Measurement: association by data aggregation

nischarin. This gene encodes a nonadrenergic imidazoline-1 receptor protein that localizes to the cytosol and anchors to the inner layer of the plasma membrane. The orthologous mouse protein has been shown to influence cytoskeletal organization and cell migration by binding to alpha-5-beta-1 integrin. In humans, this protein has been shown to bind to the adapter insulin receptor substrate 4 (IRS4) to mediate translocation of alpha-5 integrin from the cell membrane to endosomes. Expression of this protein was reduced in human breast cancers while its overexpression reduced tumor growth and metastasis; possibly by limiting the expression of alpha-5 integrin. In human cardiac tissue, this gene was found to affect cell growth and death while in neural tissue it affected neuronal growth and differentiation. Alternative splicing results in multiple transcript variants encoding differerent isoforms. Some isoforms lack the expected C-terminal domains of a functional imidazoline receptor. [provided by RefSeq, Jan 2013] (NCBI Entrez Gene Database, 11188)

Genes (261):
ACTBL2, ADAR, AGER, AKAP8L, ALYREF, AR, ARAP1, ARHGAP12, ARHGAP20, ASAP1, ASAP2, ATXN2L, BCR, BIN1, CACYBP, CALM1, CALU, CBL, CBLB, CD2AP, CFL1, CKB, CLPB, CSK, CSRP1,
CTSB, CTTN, CUL3, DDX17, DDX3X, DDX3Y, DHX15, DHX30, DHX9, DIAPH1, DNAJA2, DNAJA3, DNM1, DNM2, DNM3, DOCK4, DOCK5, EEA1, EEF1A1, EEF1A1P5, EEF1A2, EGFR, ELAVL1, ELMO2, EPS15L1,
ERH, ERRFI1, FAM27E3, FAU, FBL, FGD6, FKBP5, FRS2, FUS, GAB1, GAB2, GAREM1, GAREM2, GBF1, GIT1, GNB1, GNB2, GNB3, GNB4, GPRASP2, GRB2, H2AC12, H2AC13, H2AC14, H2AC19,
H2AC20, H2AC25, H2AC4, H2AC6, H2AC7, H2AJ, H2BC11, H2BC12, H2BC12L, H2BC13, H2BC14, H2BC15, H2BC17, H2BC18, H2BC21, H2BC26, H2BC3, H2BC5, H2BC7, H2BC9, H4C6, HACD3, HGS, HNRNPA0, HNRNPA1,
HNRNPA2B1, HNRNPA3, HNRNPAB, HNRNPC, HNRNPD, HNRNPDL, HNRNPF, HNRNPH1, HNRNPH3, HNRNPK, HNRNPL, HNRNPR, HNRNPU, HNRNPUL1, HRNR, HSP90AA1, HSP90AB1, HSPB1, HSPD1, HUNK, IGF2BP1, IGF2BP2, IGF2BP3, ILF2, ILF3,
INPPL1, IRS1, IRS2, IRS4, ITGA5, KHDRBS1, KIRREL1, LAMP3, LDHB, LGALS3BP, LGR4, MAGED1, MAGED2, MAP4K3, MAP4K5, MATR3, MIF, MOV10, MRPL12, MYCBP, MYH10, MYH9, MYL6, MYO1C, NBPF8,
NCKAP1, NEFH, NKRF, NUDCD3, ODR4, P4HA1, P4HA2, PABPC1, PABPC4, PABPN1, PCBP2, PCID2, PIK3AP1, PIK3C2B, PIK3CA, PIK3CB, PIK3R1, PIK3R2, PIK3R3, PLCG1, PPM1B, PPP1CA, PPP1CC, PPP5C, PRKRA,
PSTPIP2, PTBP1, PTGES3, PTPN11, PTPN12, PTPN18, PTPRJ, RAB14, RAB9A, RADIL, RAF1, RALY, RBBP6, RBMX, RCN1, RCN2, RPL22, RPLP0, RPLP0P6, RPLP1, RPS10, RPS11, RPS12, RPS18, RPS2,
RPS24, RPS3, RPS4X, RPS5, RTCB, RTRAF, RUVBL1, RUVBL2, SCHIP1, SH2D5, SH3PXD2A, SH3PXD2B, SHC1, SIRPA, SLAIN2, SLC25A13, SLC25A4, SLC25A5, SLC25A6, SNRPD3, SNX18, SOS1, SOS2, SPINDOC, STAMBP,
STAU1, SYNCRIP, SYNJ1, TAB1, TBL1XR1, TEC, TIMM50, TPI1, TSG101, TTYH2, TUBA1A, TUBA4A, TUBB, TUBB4A, TUBB4B, TUBB6, UBC, UPF1, USP9X, VAV3, WASL, WDR44, WDR6, WDR77, WIPF1,
WIPF2, WIPF3, XRN2, YBX1, YBX3, YWHAB, YWHAE, YWHAG, YWHAH, YWHAQ, YWHAZ

Link: http://www.ncbi.nlm.nih.gov/gene/11188
